Organism: Schizosaccharomyces pombe
Source: PomBase single-locus phenotype annotations (part 1 of 7)

Genes whose perturbation gives this phenotype (3125):
- abz2: abz2delta (deletion, microscopy) PMID:23697806
- rbd3 (mitochondrial rhomboid family peptidase Rbd3): rbd3delta (deletion, microscopy) PMID:23697806
- cys11 (cysteine synthase): cys11delta (deletion, microscopy) PMID:23697806
- SPOM_SPCC18.03: SPCC18.03delta (deletion, microscopy) PMID:23697806
- zta1: zta1delta (deletion, microscopy) PMID:23697806
- mug112: mug112delta (deletion, microscopy) PMID:23697806
- cwf18: cwf18delta (deletion, microscopy) PMID:23697806
- tps3: tps3delta (deletion, microscopy) PMID:23697806
- csn71: csn71delta (deletion, microscopy) PMID:23697806
- gsa1: gsa1delta (deletion, microscopy) PMID:23697806
- pof5: pof5delta (deletion, microscopy) PMID:23697806
- dpe2: dpe2delta (deletion, microscopy) PMID:23697806
- pof8: pof8delta (deletion, microscopy) PMID:23697806
- icp55: icp55delta (deletion, microscopy) PMID:23697806
- tea1: tea1-R2 (partial_amino_acid_deletion, Not assayed or wild type, microscopy) PMID:9200612
- rpm1: rpm1delta (deletion, microscopy) PMID:23697806
- ppx1: ppx1delta (deletion, microscopy) PMID:23697806
- rpl1002: rpl1002delta (deletion, microscopy) PMID:23697806
- ubi3: ubi3delta (deletion, microscopy) PMID:23697806
- uch2: uch2delta (deletion, microscopy) PMID:23697806
- pdh1 (protein pdh1): pdh1delta (deletion, microscopy) PMID:23697806
- ppk29: ppk29delta (deletion, microscopy) PMID:23697806
- loz1: loz1delta (deletion, microscopy) PMID:23697806
- rps2801 (40S ribosomal protein eS28): rps2801delta (deletion, microscopy) PMID:23697806
- SPOM_SPCC594.02C: SPCC594.02cdelta (deletion, microscopy) PMID:23697806
- set8: set8delta (deletion, microscopy) PMID:23697806
- SPOM_SPBC1921.04C: SPBC1921.04cdelta (deletion, microscopy) PMID:23697806
- prs5: prs5delta (deletion, microscopy) PMID:23697806
- SPOM_SPBC1271.10C (transporter): SPBC1271.10cdelta (deletion, microscopy) PMID:23697806
- rbm8: rbm8delta (deletion, microscopy) PMID:23697806
- SPOM_SPAC9.11: SPAC9.11delta (deletion, microscopy) PMID:23697806
- pho842: pho842delta (deletion, microscopy) PMID:23697806
- nxt1: nxt1delta (deletion, microscopy) PMID:23697806
- vps3: vps3delta (deletion, microscopy) PMID:23697806
- xrc4: xrc4delta (deletion, microscopy) PMID:23697806
- mak3: mak3delta (deletion, microscopy) PMID:23697806; mak3delta (deletion, microscopy) PMID:11758939; mak3::kanR (disruption, Null, microscopy) PMID:11179424
- pdc201: pdc201delta (deletion, microscopy) PMID:23697806
- SPOM_SPCC569.07: SPCC569.07delta (deletion, microscopy) PMID:23697806
- SPOM_SPAC4F10.16C: SPAC4F10.16cdelta (deletion, microscopy) PMID:23697806
- his2: his2delta (deletion, microscopy) PMID:23697806
- utp16: utp16delta (deletion, microscopy) PMID:23697806
- fsf1 (sideroflexin Fsf1): fsf1delta (deletion, microscopy) PMID:23697806
- rba50 (RNA polymerase II-associated protein): rba50delta (deletion, microscopy) PMID:23697806
- icl1: icl1delta (deletion, microscopy) PMID:23697806
- get1: get1delta (deletion, microscopy) PMID:23697806
- pxl1: pxl1-P18A+AxxA6 (amino_acid_mutation, Not assayed or wild type, microscopy) PMID:35108037; pxl1-P18A (amino_acid_mutation, Not assayed or wild type, microscopy) PMID:35108037; pxl1-AxxA6 (amino_acid_mutation, Not assayed or wild type, microscopy) PMID:35108037
- ubc14: ubc14delta (deletion, microscopy) PMID:23697806
- dga1: dga1delta (deletion, microscopy) PMID:23697806; dga1delta (deletion, microscopy) PMID:12963726
- ilv1: ilv1delta (deletion, microscopy) PMID:23697806
- thi7: thi7delta (deletion, microscopy) PMID:23697806
- sla1: sla1delta (deletion, microscopy) PMID:23697806
- SPOM_SPBC557.05: SPBC557.05delta (deletion, microscopy) PMID:23697806
- slf1: slf1delta (deletion, microscopy) PMID:23697806
- isn1: isn1delta (deletion, microscopy) PMID:23697806
- SPOM_SPBC1652.02: SPBC1652.02delta (deletion, microscopy) PMID:23697806
- SPOM_SPAC25B8.09: SPAC25B8.09delta (deletion, microscopy) PMID:23697806
- zng1: zng1delta (deletion, microscopy) PMID:23697806
- php4: php4delta (deletion, microscopy) PMID:23697806
- big1: big1delta (deletion, microscopy) PMID:15797925
- SPOM_SPAC922.06: SPAC922.06delta (deletion, microscopy) PMID:23697806
- rps1801: rps1801delta (deletion, microscopy) PMID:23697806
- qcr7: qcr7delta (deletion, microscopy) PMID:23697806
- trm2: trm2delta (deletion, microscopy) PMID:23697806
- ish1: ish1delta (deletion, microscopy) PMID:23697806; ish1delta (deletion, microscopy) PMID:11751918
- SPOM_SPBC725.03: SPBC725.03delta (deletion, microscopy) PMID:23697806
- snf5: snf5delta (deletion, microscopy) PMID:23697806
- SPOM_SPAC23D3.13C: mon2delta (deletion, microscopy) PMID:23697806
- gpx1: gpx1delta (deletion, microscopy) PMID:23697806
- kap113: kap113delta (deletion, microscopy) PMID:23697806
- prm1: prm1delta (deletion, microscopy) PMID:23697806
- mug93: mug93delta (deletion, microscopy) PMID:23697806
- gor1: gor1delta (deletion, microscopy) PMID:23697806
- SPOM_SPCC569.04: SPCC569.04delta (deletion, microscopy) PMID:23697806
- rho2: rho2delta (deletion, microscopy) PMID:23697806; rho2-C197S (amino_acid_mutation, Not assayed or wild type, microscopy) PMID:9405296
- kms1: kms1delta (deletion, microscopy) PMID:23697806
- dhm1 (ankyrin repeat-containing protein): dhm1delta (deletion, microscopy) PMID:23697806
- pex7: pex7delta (deletion, microscopy) PMID:23697806
- SPOM_SPAC4A8.14: SPAC4A8.14delta (deletion, microscopy) PMID:23697806
- zrg17: zrg17delta (deletion, microscopy) PMID:23697806
- tma20: tma20delta (deletion, microscopy) PMID:23697806
- pcf2: pcf2delta (deletion, microscopy) PMID:23697806
- SPOM_SPAC977.05C: SPAC977.05cdelta (deletion, microscopy) PMID:23697806
- skb1: skb1delta (deletion, microscopy) PMID:23697806; skb1delta (deletion, microscopy) PMID:12646585; skb1delta (deletion, microscopy) PMID:25009287
- SPOM_SPBC2G5.01 (Ca(2+) binding protein): SPBC2G5.01delta (deletion, microscopy) PMID:23697806
- mss1: mss1delta (deletion, microscopy) PMID:23697806
- tfx1: tfx1delta (deletion, microscopy) PMID:23697806; tfx1delta (deletion, microscopy) PMID:18062930
- set9: set9delta (deletion, microscopy) PMID:23697806
- atg38: atg38delta (deletion, microscopy) PMID:23697806
- coq11: coq11delta (deletion, microscopy) PMID:23697806
- yea6: yea6delta (deletion, microscopy) PMID:23697806
- srm1: srm1delta (deletion, microscopy) PMID:23697806
- nem2: nem2delta (deletion, microscopy) PMID:23697806
- nad1: nad1delta (deletion, microscopy) PMID:23697806
- SPOM_SPAC1782.02C: SPAC1782.02cdelta (deletion, microscopy) PMID:23697806
- gap1: gap1delta (deletion, microscopy) PMID:23697806
- sce3: sce3delta (deletion, microscopy) PMID:23697806; sce3delta (deletion, microscopy) PMID:9254700
- mix23: mix23delta (deletion, microscopy) PMID:23697806
- SPOM_SPAC144.01: SPAC144.01delta (deletion, microscopy) PMID:23697806
- ncs1: ncs1delta (deletion, microscopy) PMID:23697806; ncs1delta (deletion, microscopy) PMID:14722091
- cip2: cip2delta (deletion, microscopy) PMID:23697806
- rga10: rga10delta (deletion, microscopy) PMID:23697806
- ptc4: ptc4delta (deletion, microscopy) PMID:23697806
- ubi4: ubi4delta (deletion, microscopy) PMID:23697806
- SPOM_SPAC8E11.10: SPAC8E11.10delta (deletion, microscopy) PMID:23697806
- SPOM_SPBC21B10.02: SPBC21B10.02delta (deletion, microscopy) PMID:23697806
- vtc2: vtc2delta (deletion, microscopy) PMID:23697806
- ubx2: ubx2delta (deletion, microscopy) PMID:23697806
- erj5: erj5delta (deletion, microscopy) PMID:23697806
- SPOM_SPAC750.02C (transporter): SPAC750.02cdelta (deletion, microscopy) PMID:23697806
- SPOM_SPAC630.04C: SPAC630.04cdelta (deletion, microscopy) PMID:23697806
- pho1: pho1delta (deletion, microscopy) PMID:23697806
- pin1: pin1delta (deletion, microscopy) PMID:23697806; pin1delta (deletion, microscopy) PMID:11707530
- rec10: rec10delta (deletion, microscopy) PMID:23697806
- SPOM_SPAC16E8.17C: sca1delta (deletion, microscopy) PMID:23697806
- spo14: spo14-B221 (nucleotide_mutation, Not assayed or wild type, microscopy) PMID:12631727
- clr5: clr5delta (deletion, microscopy) PMID:23697806
- pfl9: pfl9delta (deletion, microscopy) PMID:23697806
- atg10: atg10delta (deletion, microscopy) PMID:23697806
- dbl6: dbl6delta (deletion, microscopy) PMID:23697806
- bsd1: bsd1delta (deletion, microscopy) PMID:23697806
- gga22: gga22delta (deletion, microscopy) PMID:23697806
- ppk8: ppk8delta (deletion, microscopy) PMID:23697806
- rgf2: rgf2delta (deletion, microscopy) PMID:23697806; rgf2-PTTRdelta (partial_amino_acid_deletion, Not assayed or wild type, microscopy) PMID:19189958
- SPOM_SPAC1002.07C: sat1delta (deletion, microscopy) PMID:23697806
- rif1: rif1delta (deletion, microscopy) PMID:23697806
- SPOM_SPBC18E5.09C: SPBC18E5.09cdelta (deletion, microscopy) PMID:23697806
- csr102: csr102delta (deletion, microscopy) PMID:23697806
- mad2: mad2delta (deletion, microscopy) PMID:23697806
- cph2: cph2delta (deletion, microscopy) PMID:23697806
- psu2: psu2delta (deletion, microscopy) PMID:23697806
- SPOM_SPAC15A10.07: SPAC15A10.07delta (deletion, microscopy) PMID:23697806
- pnn1: pnn1delta (deletion, microscopy) PMID:23697806
- SPOM_SPCC613.01: SPCC613.01delta (deletion, microscopy) PMID:23697806
- pit1 (serine/threonine protein kinase Pit1): pit1delta (deletion, microscopy) PMID:23697806
- fex1: fex1delta (deletion, microscopy) PMID:23697806
- rpa12: rpa12delta (deletion, microscopy) PMID:23697806
- rpl1702 (60S ribosomal protein uL22): rpl1702delta (deletion, microscopy) PMID:23697806
- thi5: thi5delta (deletion, microscopy) PMID:23697806
- ubp15: ubp15delta (deletion, microscopy) PMID:23697806
- dal51: dal51delta (deletion, microscopy) PMID:23697806
- mam1: mam1delta (deletion, microscopy) PMID:23697806
- SPOM_SPAC27F1.05C: SPAC27F1.05cdelta (deletion, microscopy) PMID:23697806
- rmn1: rmn1delta (deletion, microscopy) PMID:23697806
- pdr1: pdr1delta (deletion, microscopy) PMID:23697806
- vac8: vac8delta (deletion, microscopy) PMID:23697806
- mes1 (protein Mes1): mes1delta (deletion, microscopy) PMID:23697806
- mot2: mot2delta (deletion, microscopy) PMID:23697806
- chs1: chs1delta (deletion, microscopy) PMID:23697806
- SPOM_SPAC1783.01: SPAC1783.01delta (deletion, microscopy) PMID:23697806
- sod2: sod2delta (deletion, microscopy) PMID:23697806
- SPOM_SPCC576.17C: SPCC576.17cdelta (deletion, microscopy) PMID:23697806
- wss1: wss1delta (deletion, microscopy) PMID:23697806
- SPOM_SPBC29A3.21: SPBC29A3.21delta (deletion, microscopy) PMID:23697806
- SPOM_SPBCPT2R1.01C: SPBCPT2R1.01cdelta (deletion, microscopy) PMID:23697806
- SPOM_SPCC11E10.09C: SPCC11E10.09cdelta (deletion, microscopy) PMID:23697806
- ubi5: ubi5delta (deletion, microscopy) PMID:23697806
- png3: png3delta (deletion, microscopy) PMID:23697806
- SPOM_SPBPB2B2.06C: efn1delta (deletion, microscopy) PMID:23697806
- pms1: pms1delta (deletion, microscopy) PMID:23697806
- rpb9 (DNA-directed RNA polymerase II core subunit Rpb9): rpb9delta (deletion, microscopy) PMID:23697806; rpb9delta (deletion, microscopy) PMID:33775921
- ess1: ess1delta (deletion, microscopy) PMID:23697806; ess1delta (deletion, microscopy) PMID:30280012
- ftm5: ftm5delta (deletion, microscopy) PMID:23697806
- SPOM_SPBC18H10.05: SPBC18H10.05delta (deletion, microscopy) PMID:23697806
- rsv1: rsv1delta (deletion, microscopy) PMID:23697806
- SPOM_SPCC1620.13: SPCC1620.13delta (deletion, microscopy) PMID:23697806
- urg2: urg2delta (deletion, microscopy) PMID:23697806
- pom34: pom34delta (deletion, microscopy) PMID:23697806
- spp27: spp27delta (deletion, microscopy) PMID:23697806
- SPOM_SPCC162.02C: SPCC162.02cdelta (deletion, microscopy) PMID:23697806
- SPOM_SPBCPT2R1.02: SPBCPT2R1.02delta (deletion, microscopy) PMID:23697806
- sod1: sod1delta (deletion, microscopy) PMID:23697806; sod1+ (wild_type, Overexpression, cell growth assay) PMID:12359231
- spo9: spo9delta (deletion, microscopy) PMID:23697806
- mug105: mug105delta (deletion, microscopy) PMID:23697806
- wwm2: wwm2delta (deletion, microscopy) PMID:23697806
- ste6: ste6delta (deletion, microscopy) PMID:23697806
- SPOM_SPCC663.15C: SPCC663.15cdelta (deletion, microscopy) PMID:23697806
- acl1: acl1delta (deletion, microscopy) PMID:23697806
- rdl1: rdl1delta (deletion, microscopy) PMID:23697806
- SPOM_SPBC1348.05: SPBC1348.05delta (deletion, microscopy) PMID:23697806
- pam17: pam17delta (deletion, microscopy) PMID:23697806
- egd2: egd2delta (deletion, microscopy) PMID:23697806
- knk1: knk1delta (deletion, microscopy) PMID:23697806
- esc1: esc1delta (deletion, microscopy) PMID:23697806
- mrx11: mrx11delta (deletion, microscopy) PMID:23697806
- rcf2: rcf2delta (deletion, microscopy) PMID:23697806
- mug111: mug111delta (deletion, microscopy) PMID:23697806
- dms1: dms1delta (deletion, microscopy) PMID:23697806
- ubp6: ubp6delta (deletion, microscopy) PMID:23697806
- SPOM_SPBC21.03C: SPBC21.03cdelta (deletion, microscopy) PMID:23697806
- hsp3101: hsp3101delta (deletion, microscopy) PMID:23697806
- rpt6: rpt6delta (deletion, microscopy) PMID:23697806
- SPOM_SPAC1039.04 (carboxylic acid transmembrane transporter): SPAC1039.04delta (deletion, microscopy) PMID:23697806
- SPOM_SPBP4H10.12: SPBP4H10.12delta (deletion, microscopy) PMID:23697806
- mph1: mph1delta (deletion, microscopy) PMID:23697806
- frp1: frp1delta (deletion, microscopy) PMID:23697806
- scp1: scp1delta (deletion, microscopy) PMID:23697806
- mug98: mug98delta (deletion, microscopy) PMID:23697806
- nde1: nde1delta (deletion, microscopy) PMID:23697806
- mug176: mug176delta (deletion, microscopy) PMID:23697806
- git1: git1delta (deletion, microscopy) PMID:23697806
- rsc4: rsc4delta (deletion, microscopy) PMID:23697806
- sdh7: sdh7delta (deletion, microscopy) PMID:23697806
- SPOM_SPBC1711.15C: SPBC1711.15cdelta (deletion, microscopy) PMID:23697806
- atg9: atg9delta (deletion, microscopy) PMID:23697806
- SPOM_SPAC11D3.03C: SPAC11D3.03cdelta (deletion, microscopy) PMID:23697806
- syt22: syt22delta (deletion, microscopy) PMID:23697806
- cit1 (citrate synthase Cit1): cit1delta (deletion, microscopy) PMID:23697806
- pac4: pac4delta (deletion, microscopy) PMID:23697806
- mso1: mso1delta (deletion, microscopy) PMID:23697806
- ntp1: ntp1delta (deletion, microscopy) PMID:23697806
- SPOM_SPAC13C5.04: SPAC13C5.04delta (deletion, microscopy) PMID:23697806
- SPOM_SPBC14F5.10C: SPBC14F5.10cdelta (deletion, microscopy) PMID:23697806
- SPOM_SPBC1105.01: SPBC1105.01delta (deletion, microscopy) PMID:23697806
- snx12: snx12delta (deletion, microscopy) PMID:23697806
- SPOM_SPAC4A8.02C: SPAC4A8.02cdelta (deletion, microscopy) PMID:23697806
- ssb3: ssb3delta (deletion, microscopy) PMID:23697806
- pls1: pls1delta (deletion, microscopy) PMID:23697806
- nop16 (ribosome biogenesis protein Nop16): nop16delta (deletion, microscopy) PMID:23697806
- arx1: arx1delta (deletion, microscopy) PMID:23697806
- SPOM_SPAPB17E12.14C: SPAPB17E12.14cdelta (deletion, microscopy) PMID:23697806
- cam2: cam2delta (deletion, microscopy) PMID:23697806
- rem1: rem1delta (deletion, microscopy) PMID:23697806
- SPOM_SPAC16C9.01C: SPAC16C9.01cdelta (deletion, microscopy) PMID:23697806
- bdf1: bdf1delta (deletion, microscopy) PMID:23697806
- SPOM_SPCC757.02C: SPCC757.02cdelta (deletion, microscopy) PMID:23697806
- rps23: rps23delta (deletion, microscopy) PMID:23697806
- res2: res2delta (deletion, microscopy) PMID:23697806
- cmc1: cmc2delta (deletion, microscopy) PMID:23697806
- tcd1: tcd1delta (deletion, microscopy) PMID:23697806
- SPOM_SPBC365.04C (RNA-binding and ribosome biogenesis protein): nop6delta (deletion, microscopy) PMID:23697806
- SPOM_SPAP11E10.01: SPAP11E10.01delta (deletion, microscopy) PMID:23697806
- ngg1: ngg1delta (deletion, microscopy) PMID:23697806
- arg1: arg1delta (deletion, microscopy) PMID:23697806
- SPOM_SPAC1F8.08: SPAC1F8.08delta (deletion, microscopy) PMID:23697806
- rpl3602: rpl3602delta (deletion, microscopy) PMID:23697806
- rog1 (lipase): rog1delta (deletion, microscopy) PMID:23697806
- trr1: trr1delta (deletion, microscopy) PMID:23697806
- ssa1: ssa1delta (deletion, microscopy) PMID:23697806
- rpp202: rpp202delta (deletion, microscopy) PMID:23697806
- uga1: uga1delta (deletion, microscopy) PMID:23697806
- SPOM_SPBC146.02: SPBC146.02delta (deletion, microscopy) PMID:23697806
- SPOM_SPBC18A7.02C: SPBC18A7.02cdelta (deletion, microscopy) PMID:23697806
- SPOM_SPBC8D2.18C: sah1delta (deletion, microscopy) PMID:23697806
- eaf1: eaf1delta (deletion, microscopy) PMID:23697806
- SPOM_SPCC74.04: SPCC74.04delta (deletion, microscopy) PMID:23697806
- sst2 (AMSH-like ubiquitin-specific protease): sst2delta (deletion, microscopy) PMID:23697806
- emi5: sdh5delta (deletion, microscopy) PMID:23697806
- zrt1: zrt1delta (deletion, microscopy) PMID:23697806
- rho3: rho3delta (deletion, microscopy) PMID:23697806
- rev1: rev1delta (deletion, microscopy) PMID:23697806
- SPOM_SPBC36.02C: SPBC36.02cdelta (deletion, microscopy) PMID:23697806
- ubp16: ubp16delta (deletion, microscopy) PMID:23697806
- epe1: epe1delta (deletion, microscopy) PMID:23697806
- SPOM_SPBC1198.03C: SPBC1198.03cdelta (deletion, microscopy) PMID:23697806
- SPOM_SPAC16E8.13: SPAC16E8.13delta (deletion, microscopy) PMID:23697806
- sls1: sls1delta (deletion, microscopy) PMID:23697806
- pmp20: pmp20delta (deletion, microscopy) PMID:23697806
- SPOM_SPCC306.11: SPCC306.11delta (deletion, microscopy) PMID:23697806
- SPOM_SPCC777.06C: SPCC777.06cdelta (deletion, microscopy) PMID:23697806
- csn5: csn5delta (deletion, microscopy) PMID:23697806
- gcv2: gcv2delta (deletion, microscopy) PMID:23697806
- pac1 (double-strand-specific ribonuclease Pac1): pac1+ (wild_type, Overexpression, microscopy) PMID:2205842
- cid1: cid1delta (deletion, microscopy) PMID:23697806
- atg22: atg22delta (deletion, microscopy) PMID:23697806
- xlf1: xlf1delta (deletion, microscopy) PMID:23697806
- SPOM_SPCC330.07C: SPCC330.07cdelta (deletion, microscopy) PMID:23697806
- rpl2402: rpl2402delta (deletion, microscopy) PMID:23697806
- yip12: yip12delta (deletion, microscopy) PMID:23697806
- oms1: oms1delta (deletion, microscopy) PMID:23697806
- ayr1: ayr1delta (deletion, microscopy) PMID:23697806
- dbl4: dbl4delta (deletion, microscopy) PMID:23697806
- adg2: adg2delta (deletion, microscopy) PMID:23697806
- int6: int6delta (deletion, microscopy) PMID:23697806; int6delta (deletion, microscopy) PMID:11071922
- gep4: gep4delta (deletion, microscopy) PMID:23697806
- mug72: mug72delta (deletion, microscopy) PMID:23697806
- SPOM_SPAC869.01: SPAC869.01delta (deletion, microscopy) PMID:23697806
- eft202: eft202delta (deletion, microscopy) PMID:23697806
- eif21: eif21delta (deletion, microscopy) PMID:23697806
- fmt1: fmt1delta (deletion, microscopy) PMID:23697806
- SPOM_SPAC25B8.08: SPAC25B8.08delta (deletion, microscopy) PMID:23697806
- mlo1: mlo1delta (deletion, microscopy) PMID:23697806
- per1: per1delta (deletion, microscopy) PMID:23697806
- coq7: coq7delta (deletion, microscopy) PMID:23697806
- SPOM_SPBC16H5.12C (uncharacterized protein): SPBC16H5.12cdelta (deletion, microscopy) PMID:23697806
- rrp7: rrp7delta (deletion, microscopy) PMID:23697806
- ltv1: ltv1delta (deletion, microscopy) PMID:23697806
- gid1: gid1delta (deletion, microscopy) PMID:23697806
- mug45: mug45delta (deletion, microscopy) PMID:23697806
- atp20: atp20delta (deletion, microscopy) PMID:23697806
- mug16: mug16delta (deletion, microscopy) PMID:23697806
- ham1: ham1delta (deletion, microscopy) PMID:23697806
- mug143: mug143delta (deletion, microscopy) PMID:23697806
- ubc15: ubc15delta (deletion, microscopy) PMID:23697806
- rpl102: rpl102delta (deletion, microscopy) PMID:23697806
- ftm4: ftm4delta (deletion, microscopy) PMID:23697806
- SPOM_SPBC26H8.13C: SPBC26H8.13cdelta (deletion, microscopy) PMID:23697806
- gar2: gar2delta (deletion, microscopy) PMID:23697806
- moa1: moa1delta (deletion, microscopy) PMID:23697806
- spx2: spx2delta (deletion, microscopy) PMID:23697806
- SPOM_SPAC15E1.02C: SPAC15E1.02cdelta (deletion, microscopy) PMID:23697806
- ubr11: ubr11delta (deletion, microscopy) PMID:23697806
- mug129 (protein mug129): mug129delta (deletion, microscopy) PMID:23697806
- SPOM_SPAC750.08C: SPAC750.08cdelta (deletion, microscopy) PMID:23697806
- SPOM_SPAC1782.12C (uncharacterized protein): SPAC1782.12cdelta (deletion, microscopy) PMID:23697806
- SPOM_SPAC17C9.11C: SPAC17C9.11cdelta (deletion, microscopy) PMID:23697806
- toe2: toe2delta (deletion, microscopy) PMID:23697806
- gid9: gid9delta (deletion, microscopy) PMID:23697806
- ppr4: ppr4delta (deletion, microscopy) PMID:23697806
- rng8: rng8delta (deletion, microscopy) PMID:23697806
- rhp42: rhp42delta (deletion, microscopy) PMID:23697806
- SPOM_SPCC24B10.03: SPCC24B10.03delta (deletion, microscopy) PMID:23697806
- chz1: chz1delta (deletion, microscopy) PMID:23697806
- mdh1 (malate dehydrogenase): mdh1delta (deletion, microscopy) PMID:23697806
- mug131: mug131delta (deletion, microscopy) PMID:23697806
- omh2: omh2delta (deletion, microscopy) PMID:23697806; omh2delta (deletion, microscopy) PMID:19054127
- shk2: shk2delta (deletion, microscopy) PMID:23697806; shk2delta (deletion, microscopy) PMID:9660818; shk2::ura4 (disruption, Not assayed or wild type, microscopy) PMID:9660817
- abo2: abo2delta (deletion, microscopy) PMID:23697806
- hse1 (ESCRT-0 subunit protein HSE1): hse1delta (deletion, microscopy) PMID:23697806
- SPOM_SPAC977.12: SPAC977.12delta (deletion, microscopy) PMID:23697806
- SPOM_SPAC23C11.07: SPAC23C11.07delta (deletion, microscopy) PMID:23697806
- pli1: pli1delta (deletion, microscopy) PMID:23697806
- fra3: fra3delta (deletion, microscopy) PMID:23697806
- fnp1: fnp1delta (deletion, microscopy) PMID:23697806
- sea4: sea4delta (deletion, microscopy) PMID:23697806
- pan1: pan1delta (deletion, microscopy) PMID:23697806
- cue1: cue1delta (deletion, microscopy) PMID:23697806
- ade1: ade1delta (deletion, microscopy) PMID:23697806
- car2: car2delta (deletion, microscopy) PMID:23697806
- trm9: trm9delta (deletion, microscopy) PMID:23697806
- hht1: hht1delta (deletion, microscopy) PMID:23697806
- mtl2: mtl2delta (deletion, microscopy) PMID:23697806
- SPOM_SPBC17A3.06 (phosphoprotein phosphatase): SPBC17A3.06delta (deletion, microscopy) PMID:23697806
- mrs2: mrs2delta (deletion, microscopy) PMID:23697806
- SPOM_SPBC15D4.13C: SPBC15D4.13cdelta (deletion, microscopy) PMID:23697806
- SPOM_SPAC23A1.14C: SPAC23A1.14cdelta (deletion, microscopy) PMID:23697806
- cyc3: cyc3delta (deletion, microscopy) PMID:23697806
- gyp10: gyp10delta (deletion, microscopy) PMID:23697806
- say1: say1delta (deletion, microscopy) PMID:23697806
- naa40: naa40delta (deletion, microscopy) PMID:23697806
- hsp90: swo1-w1 (unknown, Not assayed or wild type, microscopy) PMID:10581266
- rnh201: rnh201delta (deletion, microscopy) PMID:23697806
- SPOM_SPCC737.05: SPCC737.05delta (deletion, microscopy) PMID:23697806
- SPOM_SPCC4G3.03: SPCC4G3.03delta (deletion, microscopy) PMID:23697806
- fmd3: fmd3delta (deletion, microscopy) PMID:23697806
- rev3: rev3delta (deletion, microscopy) PMID:23697806
- mpc1: mpc1delta (deletion, microscopy) PMID:23697806
- SPOM_SPAC23C11.06C: SPAC23C11.06cdelta (deletion, microscopy) PMID:23697806
- yme2 (RNA-binding protein Yme2): yme2delta (deletion, microscopy) PMID:23697806
- mug116: mug116delta (deletion, microscopy) PMID:23697806
- mmt1: mmt1delta (deletion, microscopy) PMID:23697806
- dip1: dip1delta (deletion, microscopy) PMID:23697806
- kae1: kae1delta (deletion, microscopy) PMID:23697806
- cgi121: cgi121delta (deletion, microscopy) PMID:23697806
- swr1: swr1delta (deletion, microscopy) PMID:19160458; swr1deltaC (partial_amino_acid_deletion, Not assayed or wild type, microscopy) PMID:19160458; mod22-1 (partial_amino_acid_deletion, Not assayed or wild type, microscopy) PMID:19160458
- nte1: nte1delta (deletion, microscopy) PMID:23697806
- SPOM_SPBC1703.09: SPBC1703.09delta (deletion, microscopy) PMID:23697806
- jmj2: jmj2delta (deletion, microscopy) PMID:23697806
- SPOM_SPAC694.03: SPAC694.03delta (deletion, microscopy) PMID:23697806
- uds1: uds1delta (deletion, microscopy) PMID:23697806
- met8: met8delta (deletion, microscopy) PMID:23697806
- nep1: nep1delta (deletion, microscopy) PMID:23697806
- rtt106 (histone H3.3 H4 heterotetramer chaperone Rtt106): rtt106delta (deletion, microscopy) PMID:23697806
- rps1101: rps1101delta (deletion, microscopy) PMID:23697806
- mod5: mod5delta (deletion, microscopy) PMID:23697806
- rpl1602: rpl1602delta (deletion, microscopy) PMID:23697806
- SPOM_SPAC26A3.11: SPAC26A3.11delta (deletion, microscopy) PMID:23697806
- gto2: gto2delta (deletion, microscopy) PMID:23697806
- sft1: sft1delta (deletion, microscopy) PMID:23697806
- pvg5: pvg5delta (deletion, microscopy) PMID:23697806
- SPOM_SPBC21C3.06: SPBC21C3.06delta (deletion, microscopy) PMID:23697806
- fsh2: fsh2delta (deletion, microscopy) PMID:23697806
- ahk1: ahk1delta (deletion, microscopy) PMID:23697806
- pan2: pan2delta (deletion, microscopy) PMID:23697806
- rrg9: rrg9delta (deletion, microscopy) PMID:23697806
- rpl803: rpl803delta (deletion, microscopy) PMID:23697806
- fib1: fib1delta (deletion, microscopy) PMID:23697806
- lys9: lys9delta (deletion, microscopy) PMID:23697806
- trx1: trx1delta (deletion, microscopy) PMID:23697806
- SPOM_SPBC354.04: SPBC354.04delta (deletion, microscopy) PMID:23697806
- otg2: otg2delta (deletion, microscopy) PMID:23697806
- hfl1: hfl1delta (deletion, microscopy) PMID:23697806
- SPOM_SPAC11E3.14: SPAC11E3.14delta (deletion, microscopy) PMID:23697806
- ccr4: ccr4delta (deletion, microscopy) PMID:23697806
- nod1: nod1delta (deletion, microscopy) PMID:23697806
- rqt4: rqt4delta (deletion, microscopy) PMID:23697806
- SPOM_SPAC12G12.16C: SPAC12G12.16cdelta (deletion, microscopy) PMID:23697806
- SPOM_SPAC1687.08: SPAC1687.08delta (deletion, microscopy) PMID:23697806
- SPOM_SPAC24H6.13: SPAC24H6.13delta (deletion, microscopy) PMID:23697806
- SPOM_SPAC1687.17C (Der1 family protein): SPAC1687.17cdelta (deletion, microscopy) PMID:23697806
- git5 (G protein beta subunit Git5): git5delta (deletion, microscopy) PMID:23697806
- meu27: meu27delta (deletion, microscopy) PMID:23697806
- SPOM_SPBC16A3.17C: SPBC16A3.17cdelta (deletion, microscopy) PMID:23697806
- SPOM_SPCC584.16C: SPCC584.16cdelta (deletion, microscopy) PMID:23697806
- SPOM_SPAC1B1.02C: SPAC1B1.02cdelta (deletion, microscopy) PMID:23697806
- mug94: mug94delta (deletion, microscopy) PMID:23697806
- msy1: msy1delta (deletion, microscopy) PMID:23697806
- rec15: rec15delta (deletion, microscopy) PMID:23697806
- hta2: hta2delta (deletion, microscopy) PMID:23697806
- gde1: gde1delta (deletion, microscopy) PMID:23697806
- SPOM_SPBC887.17: SPBC887.17delta (deletion, microscopy) PMID:23697806; SPBC887.17delta (deletion, microscopy) PMID:15797925
- cki2: cki2delta (deletion, microscopy) PMID:23697806
- zym1: zym1delta (deletion, microscopy) PMID:23697806
- ade3: ade3delta (deletion, microscopy) PMID:23697806
- mfm2: mfm2delta (deletion, microscopy) PMID:23697806
- gmh2: gmh2delta (deletion, microscopy) PMID:23697806
- sdh2: sdh2delta (deletion, microscopy) PMID:23697806
- tcb2: tcb2delta (deletion, microscopy) PMID:23697806
- mme1: mme1delta (deletion, microscopy) PMID:23697806
- rbk1: rbk1delta (deletion, microscopy) PMID:23697806
- emp70: emp70delta (deletion, microscopy) PMID:23697806
- aps2: aps2delta (deletion, microscopy) PMID:23697806
- SPOM_SPBC3E7.11C: SPBC3E7.11cdelta (deletion, microscopy) PMID:23697806
- ubc16 (ubiquitin conjugating enzyme Ubc16): pex4delta (deletion, microscopy) PMID:23697806
- alt1: alt1delta (deletion, microscopy) PMID:23697806
- bud22: bud22delta (deletion, microscopy) PMID:23697806
- gyp1: gyp1delta (deletion, microscopy) PMID:23697806
- saw1: saw1delta (deletion, microscopy) PMID:23697806
- llp1: llp1delta (deletion, microscopy) PMID:23697806
- gas5 (1,3-beta-glucanosyltransferase Gas5): gas5delta (deletion, microscopy) PMID:23697806
- SPOM_SPCC569.05C: SPCC569.05cdelta (deletion, microscopy) PMID:23697806
- thp1: thp1delta (deletion, microscopy) PMID:23697806
- SPOM_SPAC3A12.08: SPAC3A12.08delta (deletion, microscopy) PMID:23697806
- ppk38: ppk38delta (deletion, microscopy) PMID:23697806
- eno102: eno102delta (deletion, microscopy) PMID:23697806
- pol4: pol4delta (deletion, microscopy) PMID:23697806
- pmk1: pmk1delta (deletion, microscopy) PMID:20164182
- trs8502 (TRAPP III complex subunit Trs8502): trs8502delta (deletion, microscopy) PMID:23697806
- mug15 (protein mug15): mug15delta (deletion, microscopy) PMID:23697806
- pdi5: pdi5delta (deletion, microscopy) PMID:23697806
- atg12: atg12delta (deletion, microscopy) PMID:23697806
- ent1: ent1-delta (partial_amino_acid_deletion, Not assayed or wild type, microscopy) PMID:37831774
- meu10: meu10delta (deletion, microscopy) PMID:23697806
- miy1: miy1delta (deletion, microscopy) PMID:23697806
- tht2: tht2delta (deletion, microscopy) PMID:23697806
- ted1: ted1delta (deletion, microscopy) PMID:23697806
- SPOM_SPAC57A10.07: SPAC57A10.07delta (deletion, microscopy) PMID:23697806
- thi9: thi9delta (deletion, microscopy) PMID:23697806
- tht1: tht1delta (deletion, microscopy) PMID:23697806
- trp663: trp663delta (deletion, microscopy) PMID:23697806; trp663delta (deletion, microscopy) PMID:31116668
- rmt3: rmt3delta (deletion, microscopy) PMID:23697806
- SPOM_SPBC887.08: SPBC887.08delta (deletion, microscopy) PMID:23697806
- pst2: pst2delta (deletion, microscopy) PMID:23697806
- sgf29: sgf29delta (deletion, microscopy) PMID:23697806
- meu14: meu14delta (deletion, microscopy) PMID:23697806; meu14delta (deletion, cell growth assay) PMID:12759375

Phenotype: viable vegetative cell with normal cell morphology
A cell phenotype observed in the vegetative growth phase of the life cycle in which a cell has normal volume, dimensions and shape, and is viable.
Identifier: FYPO:0002177
Synonyms: viable vegetative cell with normal cell shape and size; viable vegetative cell with normal morphology
Parent terms: is a normal vegetative cell morphology; is a viable vegetative cell
